# chromosome

Organism: Escherichia coli K-12
Source: Gene Ontology annotations
Aspect: cellular component
Evidence codes: IBA biological aspect of ancestor; IEA electronic annotation

A structure composed of a very long molecule of DNA and associated proteins (e.g. histones) that carries hereditary information.

Genes annotated directly (1):
- recQ (ATP-dependent DNA helicase RecQ): is active in, IBA

Genes annotated directly: located in, IEA (7):
ihfB gyrA parE parC topA yrdD gyrB

Further genes annotated to more specific terms (32):
diaA dnaA dnaB dnaC dnaE dnaG dnaN dnaQ dnaT dps fis hda holA holB holC holD holE hupA hupB matP mukB mukE mukF priA priB
priC rarA rep rplB ssb topB yedK

Identifier: GO:0005694
Parent terms: is a intracellular membraneless organelle
Child terms with annotated genes: chromatin (1); condensin complex (3); replication fork (28); DNA replication termination region (1)
